# Elevated expression in Retinal amacrine cells (cell type) (part 1 of 2)

Organism: Homo sapiens
Source: Human Protein Atlas

Genes (715):
- ABAT: (cell type enhanced, 154.6 nCPM)
- ABCG4: (cell type enhanced, 4.8 nCPM)
- ABHD14A-ACY1 (ABHD14A-ACY1 readthrough): (cell type enhanced, 5.0 nCPM)
- ACHE: (cell type enhanced, 48.9 nCPM)
- ACSL6: (cell type enhanced, 1.4 nCPM)
- ACSM4: (cell type enhanced, 6.2 nCPM)
- ACTL6B: (group enriched, 40.4 nCPM)
- ADAM11: (cell type enhanced, 55.9 nCPM)
- ADAM22 (ADAM metallopeptidase domain 22): (cell type enhanced, 276.7 nCPM)
- ADAM23 (ADAM metallopeptidase domain 23): (cell type enhanced, 171.4 nCPM)
- ADAMTS15: (cell type enhanced, 35.9 nCPM)
- ADAMTS16: (cell type enhanced, 47.2 nCPM)
- ADAMTS18: (cell type enhanced, 72.4 nCPM)
- ADAMTS8: (cell type enhanced, 14.5 nCPM)
- ADARB1 (adenosine deaminase RNA specific B1): (cell type enhanced, 266.4 nCPM)
- ADARB2: (cell type enhanced, 919.5 nCPM)
- ADCY1: (cell type enhanced, 172.9 nCPM)
- ADCY8: (cell type enhanced, 449.8 nCPM)
- ADD2: (cell type enhanced, 86.9 nCPM)
- ADGRA1: (cell type enhanced, 38.8 nCPM)
- ADGRB2: (cell type enhanced, 22.8 nCPM)
- ADGRL3: (cell type enhanced, 1083.7 nCPM)
- ADORA1: (cell type enhanced, 19.7 nCPM)
- AFF3: (cell type enhanced, 1077.9 nCPM)
- AGAP2: (cell type enhanced, 18.2 nCPM)
- ALK: (cell type enhanced, 128.4 nCPM)
- AMIGO1: (cell type enhanced, 16.3 nCPM)
- AMPH: (cell type enhanced, 288.5 nCPM)
- ANK1: (cell type enhanced, 297.4 nCPM)
- ANKRD30BL: (cell type enhanced, 158.4 nCPM)
- ANKRD34C: (cell type enhanced, 1.4 nCPM)
- ANKRD55: (cell type enhanced, 62.1 nCPM)
- ANKS1B: (cell type enhanced, 1086.5 nCPM)
- APBA1: (cell type enhanced, 182.8 nCPM)
- APC2: (cell type enhanced, 94.8 nCPM)
- ARHGAP20: (cell type enhanced, 108.7 nCPM)
- ARHGAP44: (cell type enhanced, 441.7 nCPM)
- ARHGEF25: (cell type enhanced, 2.5 nCPM)
- ARK2C: (cell type enhanced, 177.8 nCPM)
- ASIC2 (acid sensing ion channel subunit 2): (cell type enhanced, 208.2 nCPM)
- ASIC4: (cell type enhanced, 22.5 nCPM)
- ASPNAT: (cell type enhanced, 37.2 nCPM)
- ASTN1: (cell type enhanced, 343.9 nCPM)
- ASXL3: (cell type enhanced, 195.5 nCPM)
- ATCAY: (cell type enhanced, 195.6 nCPM)
- ATRNL1: (cell type enhanced, 1202.8 nCPM)
- AUTS2: (cell type enhanced, 2094.1 nCPM)
- B3GALT2: (cell type enhanced, 13.2 nCPM)
- B3GAT1: (cell type enhanced, 32.4 nCPM)
- B4GALNT1: (cell type enhanced, 15.5 nCPM)
- B4GALT6: (cell type enhanced, 152.0 nCPM)
- BAHCC1: (cell type enhanced, 69.6 nCPM)
- BARHL2: (cell type enhanced, 25.2 nCPM)
- BEND6: (cell type enhanced, 80.1 nCPM)
- BHLHE22: (group enriched, 82.6 nCPM)
- BIVM-ERCC5: (cell type enhanced, 3.4 nCPM)
- BRICD5: (cell type enhanced, 8.8 nCPM)
- BRINP1: (cell type enhanced, 197.0 nCPM)
- BRINP2: (cell type enhanced, 43.4 nCPM)
- BRSK1: (cell type enhanced, 37.7 nCPM)
- BRSK2: (cell type enhanced, 45.5 nCPM)
- BSN: (cell type enhanced, 71.9 nCPM)
- BTBD8: (cell type enhanced, 197.0 nCPM)
- C11orf87: (group enriched, 20.7 nCPM)
- C1orf216: (cell type enhanced, 19.1 nCPM)
- C1orf232: (cell type enhanced, 3.9 nCPM)
- C1QL1 (complement C1q like 1): (cell type enhanced, 110.5 nCPM)
- C1QL2: (group enriched, 151.0 nCPM)
- C3orf70: (cell type enhanced, 71.3 nCPM)
- CA11: (cell type enhanced, 49.9 nCPM)
- CABP1: (group enriched, 258.6 nCPM)
- CACNA1A: (cell type enhanced, 1020.0 nCPM)
- CACNA1B: (cell type enhanced, 584.2 nCPM)
- CACNA1D: (cell type enhanced, 727.2 nCPM)
- CACNA1E: (cell type enhanced, 202.0 nCPM)
- CACNA1G: (group enriched, 132.3 nCPM)
- CACNA1I: (cell type enhanced, 107.2 nCPM)
- CACNA2D2: (cell type enhanced, 169.8 nCPM)
- CACNB4: (cell type enhanced, 201.4 nCPM)
- CACNG2: (cell type enhanced, 164.0 nCPM)
- CACNG5: (group enriched, 140.2 nCPM)
- CACNG8: (cell type enhanced, 42.8 nCPM)
- CADM2: (cell type enhanced, 1985.4 nCPM)
- CADM3: (cell type enhanced, 67.2 nCPM)
- CADPS: (cell type enhanced, 1489.5 nCPM)
- CALN1: (cell type enhanced, 338.7 nCPM)
- CAMK2A: (cell type enhanced, 53.9 nCPM)
- CAMK2B: (cell type enhanced, 159.6 nCPM)
- CAMK2N2: (cell type enhanced, 53.1 nCPM)
- CAMKV: (cell type enhanced, 42.1 nCPM)
- CAND2: (cell type enhanced, 27.6 nCPM)
- CARMIL2: (cell type enhanced, 9.4 nCPM)
- CARTPT: (group enriched, 224.1 nCPM)
- CASKIN1: (cell type enhanced, 58.5 nCPM)
- CBLN2: (cell type enhanced, 18.0 nCPM)
- CCDC154: (cell type enhanced, 12.8 nCPM)
- CCDC92B: (cell type enhanced, 19.6 nCPM)
- CDH10: (cell type enhanced, 157.4 nCPM)
- CDH12: (cell type enhanced, 890.6 nCPM)
- CDH18: (cell type enhanced, 415.0 nCPM)
- CDH22: (cell type enhanced, 48.8 nCPM)
- CDH24: (cell type enhanced, 47.6 nCPM)
- CDH4: (cell type enhanced, 196.5 nCPM)
- CDH7: (cell type enhanced, 116.1 nCPM)
- CDH8: (cell type enhanced, 83.7 nCPM)
- CDK5R1 (cyclin dependent kinase 5 regulatory subunit 1): (cell type enhanced, 34.0 nCPM)
- CDK5R2: (cell type enhanced, 16.9 nCPM)
- CDON: (cell type enhanced, 114.8 nCPM)
- CELF3: (cell type enhanced, 22.4 nCPM)
- CELF4: (cell type enhanced, 865.3 nCPM)
- CELF5: (cell type enhanced, 185.2 nCPM)
- CELSR3: (cell type enhanced, 13.2 nCPM)
- CEND1: (cell type enhanced, 52.2 nCPM)
- CFAP161: (cell type enhanced, 73.0 nCPM)
- CHD5: (cell type enhanced, 111.3 nCPM)
- CHRD: (cell type enhanced, 19.0 nCPM)
- CHRM2: (cell type enhanced, 155.7 nCPM)
- CHRNA2: (group enriched, 52.8 nCPM)
- CHRNA4: (cell type enhanced, 16.3 nCPM)
- CHRNA6: (cell type enhanced, 30.1 nCPM)
- CHRNB2: (cell type enhanced, 9.7 nCPM)
- CHRNB3: (cell type enhanced, 30.0 nCPM)
- CIROP: (group enriched, 3.5 nCPM)
- CLCN4: (cell type enhanced, 63.4 nCPM)
- CLEC2L: (cell type enhanced, 35.3 nCPM)
- CLEC3A (C-type lectin domain family 3 member A): (cell type enhanced, 5.6 nCPM)
- CLIP3 (CAP-Gly domain containing linker protein 3): (cell type enhanced, 43.1 nCPM)
- CLMP: (cell type enhanced, 140.5 nCPM)
- CLVS1: (cell type enhanced, 66.3 nCPM)
- CLVS2: (cell type enhanced, 51.8 nCPM)
- CNKSR2: (cell type enhanced, 504.2 nCPM)
- CNNM1: (cell type enhanced, 52.7 nCPM)
- CNTN1: (cell type enhanced, 448.9 nCPM)
- CNTN3: (cell type enhanced, 254.8 nCPM)
- CNTN4: (cell type enhanced, 757.9 nCPM)
- CNTN5: (cell type enhanced, 468.9 nCPM)
- CNTN6: (cell type enhanced, 67.6 nCPM)
- CNTNAP1: (cell type enhanced, 26.9 nCPM)
- CNTNAP2: (cell type enhanced, 1233.4 nCPM)
- CNTNAP5: (cell type enhanced, 236.2 nCPM)
- COL11A1: (cell type enhanced, 159.6 nCPM)
- COL11A2 (collagen type XI alpha 2 chain): (cell type enhanced, 2.1 nCPM)
- COL2A1: (cell type enhanced, 41.6 nCPM)
- COLGALT2: (cell type enhanced, 56.5 nCPM)
- CORO2B: (cell type enhanced, 124.0 nCPM)
- CPAMD8: (cell type enhanced, 84.7 nCPM)
- CPLX1: (cell type enhanced, 68.1 nCPM)
- CPLX2: (cell type enhanced, 126.0 nCPM)
- CPNE5: (cell type enhanced, 139.6 nCPM)
- CPNE6: (cell type enhanced, 9.4 nCPM)
- CPNE7 (copine 7): (cell type enhanced, 22.8 nCPM)
- CPT1C: (cell type enhanced, 38.5 nCPM)
- CRHR2: (cell type enhanced, 35.9 nCPM)
- CRMP1: (cell type enhanced, 141.2 nCPM)
- CRTAC1: (cell type enhanced, 160.1 nCPM)
- CRTC1: (cell type enhanced, 149.5 nCPM)
- CRY2: (cell type enhanced, 214.8 nCPM)
- CSDC2: (cell type enhanced, 46.7 nCPM)
- CSMD2: (cell type enhanced, 95.5 nCPM)
- CTNND2: (cell type enhanced, 856.5 nCPM)
- CTTNBP2: (cell type enhanced, 307.1 nCPM)
- CUX2: (group enriched, 615.7 nCPM)
- DAB1 (DAB adaptor protein 1): (cell type enhanced, 589.4 nCPM)
- DACT3: (cell type enhanced, 18.1 nCPM)
- DBF4B: (cell type enhanced, 45.1 nCPM)
- DBP (D-box binding PAR bZIP transcription factor): (cell type enhanced, 78.4 nCPM)
- DCC: (cell type enhanced, 543.0 nCPM)
- DCLK1: (cell type enhanced, 339.0 nCPM)
- DCLK2: (cell type enhanced, 267.0 nCPM)
- DCLK3: (cell type enhanced, 20.9 nCPM)
- DEFB109B (defensin beta 109B): (cell type enhanced, 1.4 nCPM)
- DGAT2L6: (cell type enhanced, 3.2 nCPM)
- DGKI: (cell type enhanced, 584.2 nCPM)
- DIRAS1: (cell type enhanced, 33.3 nCPM)
- DIRAS2: (cell type enhanced, 91.0 nCPM)
- DISP2: (cell type enhanced, 22.9 nCPM)
- DISP3: (cell type enhanced, 76.8 nCPM)
- DLGAP1: (cell type enhanced, 2892.8 nCPM)
- DLGAP3: (cell type enhanced, 38.9 nCPM)
- DMRTC1B: (cell type enhanced, 2.1 nCPM)
- DNAH14: (cell type enhanced, 372.0 nCPM)
- DNAJC6: (cell type enhanced, 184.6 nCPM)
- DNER (delta/notch like EGF repeat containing): (cell type enhanced, 371.3 nCPM)
- DNM1: (cell type enhanced, 239.5 nCPM)
- DNMT3B: (cell type enhanced, 19.2 nCPM)
- DOCK3: (cell type enhanced, 738.9 nCPM)
- DOK5: (cell type enhanced, 365.6 nCPM)
- DPF1 (double PHD fingers 1): (cell type enhanced, 29.5 nCPM)
- DPF3: (cell type enhanced, 235.9 nCPM)
- DPP6: (cell type enhanced, 1053.6 nCPM)
- DPYSL2: (cell type enhanced, 317.3 nCPM)
- DPYSL4 (dihydropyrimidinase like 4): (cell type enhanced, 49.6 nCPM)
- DRD1: (group enriched, 33.8 nCPM)
- DRD5 (dopamine receptor D5): (cell type enhanced, 1.4 nCPM)
- DRP2: (cell type enhanced, 23.9 nCPM)
- DSCAM: (cell type enhanced, 1189.7 nCPM)
- DTNBP1: (cell type enhanced, 254.9 nCPM)
- DUSP26: (cell type enhanced, 24.8 nCPM)
- EDIL3: (cell type enhanced, 422.9 nCPM)
- EEF1A2: (cell type enhanced, 60.1 nCPM)
- EFNB3: (cell type enhanced, 8.9 nCPM)
- EIF4E1B: (cell type enhanced, 24.1 nCPM)
- ELAVL3: (group enriched, 141.5 nCPM)
- ELMOD1 (ELMO domain containing 1): (cell type enhanced, 99.8 nCPM)
- ELOVL4: (cell type enhanced, 53.5 nCPM)
- EML5: (cell type enhanced, 255.0 nCPM)
- ENOX1: (cell type enhanced, 550.5 nCPM)
- ENSG00000255439: (cell type enhanced, 6.2 nCPM)
- ENSG00000266202: (cell type enhanced, 17.9 nCPM)
- ENSG00000267173: (cell type enhanced, 2.8 nCPM)
- ENSG00000267561: (cell type enhanced, 2.1 nCPM)
- ENSG00000268361: (cell type enhanced, 4.4 nCPM)
- ENSG00000285245: (cell type enhanced, 4.6 nCPM)
- ENSG00000285283: (group enriched, 67.2 nCPM)
- ENSG00000285382: (cell type enhanced, 44.6 nCPM)
- ENSG00000285868: (cell type enhanced, 37.7 nCPM)
- ENSG00000288695: (cell type enhanced, 1.4 nCPM)
- EPB41L3: (cell type enhanced, 527.1 nCPM)
- EPHA5: (cell type enhanced, 100.2 nCPM)
- EPHA6: (group enriched, 382.3 nCPM)
- EPHA8: (cell type enhanced, 5.0 nCPM)
- EPHB2: (cell type enhanced, 117.1 nCPM)
- EPHX4: (cell type enhanced, 41.9 nCPM)
- EPX: (cell type enhanced, 5.7 nCPM)
- ERC2: (cell type enhanced, 367.5 nCPM)
- EVI5L: (cell type enhanced, 72.9 nCPM)
- FADS6: (cell type enhanced, 8.4 nCPM)
- FAIM2: (cell type enhanced, 94.3 nCPM)
- FAM131B: (cell type enhanced, 5.2 nCPM)
- FAM169A: (cell type enhanced, 246.7 nCPM)
- FAM43B: (cell type enhanced, 3.5 nCPM)
- FAT3: (cell type enhanced, 431.4 nCPM)
- FAXC: (cell type enhanced, 57.0 nCPM)
- FBLL1: (cell type enhanced, 5.2 nCPM)
- FBXL16: (cell type enhanced, 22.4 nCPM)
- FBXO27 (F-box protein 27): (cell type enhanced, 46.3 nCPM)
- FBXO41: (cell type enhanced, 30.3 nCPM)
- FEZ1: (cell type enhanced, 108.5 nCPM)
- FGF17: (cell type enhanced, 6.3 nCPM)
- FGF22: (cell type enhanced, 9.2 nCPM)
- FHOD3: (cell type enhanced, 418.7 nCPM)
- FIBCD1 (fibrinogen C domain containing 1): (cell type enhanced, 30.4 nCPM)
- FIGNL2 (fidgetin like 2): (cell type enhanced, 7.7 nCPM)
- FLRT1: (cell type enhanced, 20.3 nCPM)
- FMN2: (cell type enhanced, 476.2 nCPM)
- FNDC1: (cell type enhanced, 45.3 nCPM)
- FNDC10: (cell type enhanced, 14.5 nCPM)
- FNDC5 (fibronectin type III domain containing 5): (cell type enhanced, 45.4 nCPM)
- FRMD4A: (cell type enhanced, 1094.6 nCPM)
- FRMD5 (FERM domain containing 5): (cell type enhanced, 1920.8 nCPM)
- FRMPD3 (FERM and PDZ domain containing 3): (cell type enhanced, 21.8 nCPM)
- FRRS1L: (cell type enhanced, 155.8 nCPM)
- FSTL4: (cell type enhanced, 310.4 nCPM)
- GABBR2: (cell type enhanced, 195.1 nCPM)
- GABRA2: (cell type enhanced, 228.2 nCPM)
- GABRA3: (cell type enhanced, 57.3 nCPM)
- GABRB3: (cell type enhanced, 450.2 nCPM)
- GABRD (gamma-aminobutyric acid type A receptor subunit delta): (cell type enhanced, 18.9 nCPM)
- GABRG1: (cell type enhanced, 88.2 nCPM)
- GABRG2: (cell type enhanced, 80.8 nCPM)
- GABRQ: (cell type enhanced, 10.3 nCPM)
- GAD1: (group enriched, 421.3 nCPM)
- GAD2 (glutamate decarboxylase 2): (cell type enhanced, 179.0 nCPM)
- GAL3ST3: (cell type enhanced, 4.2 nCPM)
- GALT: (cell type enhanced, 17.3 nCPM)
- GCM2: (cell type enhanced, 3.2 nCPM)
- GDAP1L1: (cell type enhanced, 38.2 nCPM)
- GDF10: (cell type enhanced, 7.6 nCPM)
- GFRA1: (cell type enhanced, 88.0 nCPM)
- GFRAL: (cell type enhanced, 2.6 nCPM)
- GLRA1 (glycine receptor alpha 1): (cell type enhanced, 30.5 nCPM)
- GLRA2: (cell type enhanced, 176.8 nCPM)
- GLRA3: (cell type enhanced, 116.2 nCPM)
- GLYATL2: (cell type enhanced, 22.6 nCPM)
- GNAO1: (cell type enhanced, 170.8 nCPM)
- GPR153: (cell type enhanced, 53.0 nCPM)
- GPR158: (cell type enhanced, 336.3 nCPM)
- GPR162: (cell type enhanced, 54.7 nCPM)
- GPR176: (cell type enhanced, 60.0 nCPM)
- GPR19 (G protein-coupled receptor 19): (cell type enhanced, 17.0 nCPM)
- GPR26: (cell type enhanced, 7.8 nCPM)
- GPR85: (cell type enhanced, 61.5 nCPM)
- GPR88: (group enriched, 18.6 nCPM)
- GPRIN1: (cell type enhanced, 23.4 nCPM)
- GREB1L: (cell type enhanced, 640.4 nCPM)
- GRIA2: (cell type enhanced, 352.8 nCPM)
- GRIA3: (cell type enhanced, 289.3 nCPM)
- GRIA4: (cell type enhanced, 1460.9 nCPM)
- GRID1: (cell type enhanced, 185.6 nCPM)
- GRIK5: (cell type enhanced, 55.2 nCPM)
- GRIN1: (group enriched, 129.2 nCPM)
- GRIN2A: (cell type enhanced, 358.5 nCPM)
- GRIN2B: (cell type enhanced, 169.6 nCPM)
- GRIN2C: (cell type enhanced, 29.2 nCPM)
- GRIN2D: (cell type enhanced, 21.7 nCPM)
- GRIN3A: (cell type enhanced, 23.3 nCPM)
- GRIP1: (cell type enhanced, 1979.7 nCPM)
- GRIP2: (cell type enhanced, 58.6 nCPM)
- GRM1: (cell type enhanced, 84.6 nCPM)
- GRM2 (glutamate metabotropic receptor 2): (group enriched, 9.7 nCPM)
- GRM4: (cell type enhanced, 74.2 nCPM)
- GRM5: (cell type enhanced, 220.1 nCPM)
- GRM7: (cell type enhanced, 909.6 nCPM)
- GSG1L: (cell type enhanced, 241.1 nCPM)
- GUCY1A2: (cell type enhanced, 175.6 nCPM)
- HCN1 (hyperpolarization activated cyclic nucleotide gated potassium channel 1): (cell type enhanced, 277.3 nCPM)
- HCN2: (cell type enhanced, 31.5 nCPM)
- HCRTR2: (cell type enhanced, 22.1 nCPM)
- HECW1: (cell type enhanced, 108.0 nCPM)
- HES7: (cell type enhanced, 2.9 nCPM)
- HHIPL1: (cell type enhanced, 28.1 nCPM)
- HIVEP3: (cell type enhanced, 559.7 nCPM)
- HLF (HLF transcription factor, PAR bZIP family member): (cell type enhanced, 206.3 nCPM)
- HMGCLL1 (3-hydroxy-3-methylglutaryl-CoA lyase like 1): (cell type enhanced, 89.7 nCPM)
- HPCA: (cell type enhanced, 36.7 nCPM)
- HPCAL4 (hippocalcin like 4): (cell type enhanced, 26.8 nCPM)
- HRH3: (cell type enhanced, 7.6 nCPM)
- HTR5A: (cell type enhanced, 3.5 nCPM)
- HTR6 (5-hydroxytryptamine receptor 6): (cell type enhanced, 1.8 nCPM)
- HUNK: (cell type enhanced, 202.1 nCPM)
- IGLON5: (cell type enhanced, 55.4 nCPM)
- IGSF9B: (cell type enhanced, 208.1 nCPM)
- IL1RAPL1: (cell type enhanced, 993.9 nCPM)
- IL4: (cell type enhanced, 2.6 nCPM)
- INA: (cell type enhanced, 30.4 nCPM)
- INMT: (cell type enhanced, 2.8 nCPM)
- INSYN1: (cell type enhanced, 11.8 nCPM)
- IQSEC3: (group enriched, 87.3 nCPM)
- ITGA11: (cell type enhanced, 89.8 nCPM)
- JAKMIP2: (cell type enhanced, 195.7 nCPM)
- JAKMIP3: (cell type enhanced, 32.9 nCPM)
- JPH3: (cell type enhanced, 51.5 nCPM)
- JPH4 (junctophilin 4): (cell type enhanced, 396.3 nCPM)
- KCNA2: (cell type enhanced, 24.9 nCPM)
- KCNA5: (cell type enhanced, 30.6 nCPM)
- KCNAB2: (cell type enhanced, 129.9 nCPM)
- KCNAB3: (cell type enhanced, 48.6 nCPM)
- KCNB2: (cell type enhanced, 469.4 nCPM)
- KCNC1: (cell type enhanced, 310.8 nCPM)
- KCNC2: (cell type enhanced, 518.8 nCPM)
- KCNH2: (cell type enhanced, 42.2 nCPM)
- KCNH5 (potassium voltage-gated channel subfamily H member 5): (cell type enhanced, 498.5 nCPM)
- KCNIP2: (cell type enhanced, 24.4 nCPM)
- KCNIP4: (cell type enhanced, 5853.0 nCPM)
- KCNJ12: (cell type enhanced, 15.4 nCPM)
- KCNJ3: (cell type enhanced, 271.3 nCPM)
- KCNJ6: (cell type enhanced, 178.2 nCPM)
- KCNJ9: (cell type enhanced, 12.8 nCPM)
- KCNK9: (cell type enhanced, 26.9 nCPM)
- KCNS2: (cell type enhanced, 4.1 nCPM)
- KHDRBS2: (cell type enhanced, 342.8 nCPM)
- KIF1A: (cell type enhanced, 220.6 nCPM)
- KIF5C: (cell type enhanced, 281.6 nCPM)
- KIRREL3: (cell type enhanced, 550.9 nCPM)
- KLHL1: (cell type enhanced, 191.1 nCPM)
- KLHL32: (cell type enhanced, 281.3 nCPM)
- KLHL34: (cell type enhanced, 17.9 nCPM)
